# cullin-RING ubiquitin ligase complex

Organism: Candida parapsilosis CDC317
Source: Gene Ontology annotations
Aspect: cellular component
Evidence codes: IEA electronic annotation

Any ubiquitin ligase complex in which the catalytic core consists of a member of the cullin family and a RING domain protein; the core is associated with one or more additional proteins that confer substrate specificity.

Genes annotated directly (1):
- CPAR2_800320 (cullin): part of, IEA

Further genes annotated to more specific terms (9):
SKP1 CPAR2_501670 CPAR2_601390 UBC4 RUB1 HRT1 CDC53 CPAR2_802090 CTA6

Identifier: GO:0031461
Synonyms: CRL complex; cullin complex
Parent terms: is a ubiquitin ligase complex
Child terms with annotated genes: anaphase-promoting complex (4); SCF ubiquitin ligase complex (5); Cul4-RING E3 ubiquitin ligase complex (1)
